Organism: Homo sapiens
Source: Alliance of Genome Resources disease annotations
Evidence codes: IAGP association of genotype and phenotype; IEA electronic annotation

Associated genes (2):
- PNPLA6 (patatin like domain 6, lysophospholipase): implicated via orthology, IEA based on sws (Dme) | implicated, IAGP
- PNPLA7 (patatin like domain 7, lysophospholipase): implicated via orthology, IEA based on sws (Dme)

Disease: Oliver-McFarlane syndrome
A syndrome characterized by trichomegaly, severe chorioretinal atrophy and multiple pituitary hormone deficiencies that has material basis in homozygous or compound heterozygous mutation in PNPLA6 on 19p13.2.
Identifier: DOID:0111271
Synonyms: congenital trichomegaly, pigmentary retinal degeneration, and short stature; long eyelashes-intellectual disability syndrome; long eyelashes, mental retardation; long eyelashes with mental retardation; OMCS; trichomegaly, pigmentary retina degeneration, dwarfism
Parent terms: is a autosomal recessive disease; is a ptosis; is a retinitis pigmentosa; is a intellectual disability; is a syndrome; is a hypertrichosis; is a Dwarfism; is a Developmental Disabilities
